dve (defective proventriculus)
Drosophila melanogaster, TFLink, small- and large-scale evidence

Targets (4):
- dve (defective proventriculus)
- Rh3 (Rhodopsin 3)
- Rh5 (Rhodopsin 5)
- Rh6 (Rhodopsin 6)
